CHD8 (chromodomain helicase DNA binding protein 8)
Homo sapiens, TFLink, small-scale evidence

Targets (5):
- BRCA1 (BRCA1 DNA repair associated): chromatin immunoprecipitation assay, inferred by curator [GTRD, ReMap, TRRUST]; PMID 29087512, 29126285, 27924024, 16949368
- CCNE2 (cyclin E2): chromatin immunoprecipitation assay, inferred by curator [GTRD, ReMap, TRRUST]; PMID 19255092, 29087512, 29126285, 27924024
- HOXA2 (homeobox A2): inferred by curator [TRRUST]; PMID 29087512, 20085832
- MYC (MYC proto-oncogene, bHLH transcription factor): chromatin immunoprecipitation assay, inferred by curator [GTRD, ReMap, TRRUST]; PMID 29087512, 29126285, 27924024, 16949368
- TYMS (thymidylate synthetase): chromatin immunoprecipitation assay, inferred by curator [GTRD, ReMap, TRRUST]; PMID 19255092, 29087512, 29126285, 27924024
